# GO0019432 triglyceride biosynthetic process

Organism: Mus musculus
Source: miEAA, miRWalk GO mature

microRNAs (4):
- mmu-miR-15a-5p
- mmu-miR-26a-5p
- mmu-miR-324-3p
- mmu-miR-467b-5p
